Organism: Caenorhabditis elegans
Source: WormEnrichr library GO Cellular Component AutoRIF
Set type: genes linked to the term through PubMed papers that mention both

Genes (119):
- prde-1 (piRNA biogenesis factor prde-1)
- mes-6 (Polycomb protein mes-6)
- daf-2 (Insulin-like receptor subunit beta;Protein kinase domain-containing protein;receptor protein-tyrosine kinase)
- zyg-12 (Zygote defective protein 12)
- cls-2 (Protein CLASP-2;TOG domain-containing protein)
- set-4 (Histone-lysine N-methyltransferase Suv4-20)
- spr-5 (Lysine-specific histone demethylase 1)
- oma-2 (CCCH-type zinc finger protein oma-2)
- dig-1 (Mesocentin)
- hsf-1 (Heat shock transcription factor hsf-1)
- cosa-1 (Cyclin N-terminal domain-containing protein)
- swsn-2.2 (SWI/SNF chromatin-remodeling accessory subunit 2)
- smc-4 (Structural maintenance of chromosomes protein 4)
- rbr-2 (Lysine-specific demethylase rbr-2)
- anc-1 (Calponin-homology (CH) domain-containing protein;KASH domain-containing protein;Nuclear anchorage protein 1)
- gei-17 (E3 SUMO-protein ligase gei-17)
- jmjc-1 (Bifunctional lysine-specific demethylase and histidyl-hydroxylase NO66)
- nrde-2 (Nuclear exosome regulator NRDE2)
- ctr-9 (RNA polymerase-associated protein CTR9)
- air-2 (Aurora/IPL1-related protein kinase 2)
- cdk-1 (Cyclin-dependent kinase 1)
- bub-1 (Mitotic checkpoint serine/threonine-protein kinase bub-1)
- cyb-3 (G2/mitotic-specific cyclin-B3)
- plk-2 (Serine/threonine-protein kinase plk-2)
- wrm-1 (Armadillo repeat-containing protein wrm-1)
- dsb-2 (Double-Strand Break factor)
- spn-4 (RRM domain-containing protein)
- dpy-30 (Dosage compensation protein dpy-30)
- set-16 (PHD-type domain-containing protein)
- oma-1 (CCCH-type zinc finger protein oma-1)
- mesp-1 (MEiotic SPindle)
- dgn-1 (Dystroglycan 1)
- hrde-1 (Argonaute protein hrde-1)
- pyr-1 (Glutamine-dependent carbamoyl-phosphate synthase)
- him-10 (Kinetochore protein Nuf2 homolog)
- gld-2 (Poly(A) RNA polymerase gld-2;polynucleotide adenylyltransferase)
- set-17 (Histone-lysine N-methyltransferase set-17)
- wapl-1 (WAPL domain-containing protein;Wings apart-like protein homolog 1)
- mes-3 (Polycomb protein mes-3)
- emr-1 (Emerin homolog 1)
- unc-84 (Nuclear migration and anchoring protein unc-84)
- egl-27 (Egg-laying defective protein 27;GATA-type domain-containing protein)
- sir-2.4 (NAD-dependent protein deacetylase sir-2.4)
- gpr-1 (G-protein regulator 1)
- hal-3 (uncharacterized protein)
- dhcr-24 (Delta(24)-sterol reductase;Delta(24)-sterol reductase homolog dhcr-24)
- set-2 (Histone-lysine N-methyltransferase set-2)
- lig-4 (DNA ligase IV)
- sao-1 (GYF domain-containing protein;Suppressor of aph-1)
- lem-3 (Ankyrin repeat and LEM domain-containing protein 1 homolog)
- ceh-18 (Homeobox protein ceh-18;POU domain protein)
- kin-19 (Casein kinase I isoform alpha)
- lin-40 (DIOX_N domain-containing protein;ELM2 domain-containing protein)
- dpy-21 (Lysine-specific demethylase 9)
- him-8 (C2H2-type domain-containing protein)
- ogt-1 (UDP-N-acetylglucosamine--peptide N-acetylglucosaminyltransferase;protein O-GlcNAc transferase)
- cdc-73 (Cell division cycle protein 73)
- pha-4 (Defective pharyngeal development protein 4)
- dog-1 (Helicase ATP-binding domain-containing protein)
- sax-1 (Serine/threonine-protein kinase sax-1)
- set-1 (Histone-lysine N-methyltransferase set-1;SET domain-containing protein)
- xol-1 (XO lethal protein 1)
- dpy-27 (Chromosome condensation protein dpy-27)
- sun-1 (Sun domain-containing protein 1)
- mdh-1 (Malate dehydrogenase, cytoplasmic)
- rba-1 (putative histone-binding protein rba-1)
- xpf-1 (DNA repair endonuclease XPF)
- cec-4 (Chromo domain-containing protein cec-4)
- akir-1 (Akirin)
- mdf-1 (uncharacterized protein)
- spd-3 (Spindle defective protein 3)
- plk-1 (Serine/threonine-protein kinase plk-1)
- htz-1 (Histone H2A.V)
- snpc-4 (snRNA-activating protein complex subunit 4 homolog)
- pafo-1 (RNA polymerase II-associated factor 1 homolog)
- npp-15 (Nuclear pore complex protein 15)
- npp-11 (Nsp1_C domain-containing protein)
- myo-3 (Myosin-3)
- mrpl-36 (Ribosomal protein)
- rtfo-1 (RNA polymerase-associated protein RTF1 homolog)
- csr-1 (Piwi domain-containing protein)
- ham-3 (SWI/SNF chromatin-remodeling accessory subunit 1)
- metl-5 (rRNA N(6)-adenosine-methyltransferase metl-5)
- dpy-28 (Condensin complex subunit 1)
- daf-16 (Forkhead box protein O)
- baf-1 (Barrier-to-autointegration factor 1)
- klp-18 (Kinesin motor domain-containing protein)
- mel-28 (Protein mel-28)
- ash-2 (B30.2/SPRY domain-containing protein;Set1/Ash2 histone methyltransferase complex subunit ash-2)
- daf-12 (Nuclear hormone receptor HR3;Nuclear hormone receptor family member daf-12)
- meg-1 (Protein meg-1)
- htp-1 (HORMA domain-containing protein)
- spt-16 (FACT complex subunit spt-16)
- leo-1 (RNA polymerase-associated protein LEO1)
- morc-1 (ATPase morc-1)
- swsn-7 (ARID domain-containing protein;SWI/SNF chromatin remodeling complex subunit swsn-7)
- rsd-6 (Tudor domain-containing protein)
- gsk-3 (Glycogen synthase kinase-3)
- lmn-1 (Lamin-1)
- cls-3 (Protein CLASP-3)
- lem-2 (LEM protein 2)
- smo-1 (Small ubiquitin-related modifier)
- lin-41 (Protein lin-41)
- htp-3 (HORMA domain-containing protein)
- toca-1 (Transducer of Cdc42-dependent actin assembly protein 1 homolog)
- cya-2 (Cyclin-like domain-containing protein)
- dhc-1 (Dynein heavy chain, cytoplasmic)
- mes-4 (Histone-lysine N-methyltransferase mes-4)
- ztf-8 (C2H2-type domain-containing protein)
- let-526 (ARID domain-containing protein)
- mes-2 (Histone-lysine N-methyltransferase mes-2)
- dsb-1 (Double-Strand Break factor)
- lin-5 (Spindle apparatus protein lin-5)
- atx-2 (Ataxin-2 homolog;Sm domain-containing protein)
- set-25 (Histone-lysine N-methyltransferase set-25)
- hal-2 (Coiled-coil domain-containing protein)
- rsd-2 (AF-9 ANC1 homology domain-containing protein;RSD-2 domain-containing protein)
- brc-2 (DNA repair protein brc-2)
- pkc-3 (Protein kinase C-like 3)

Gene list: nuclear chromosome (GO:0000228)
